Disease: progressive myoclonus epilepsy 3
Species: Homo sapiens
Database: Alliance of Genome Resources disease annotations
Description: A progressive myoclonus epilepsy characterized by onset of intractable myoclonic seizures before age 2 years and developmental regression that has material basis in homozygous or compound heterozygous mutation in the KCTD7 gene on chromosome 7q11.21.
Identifier: DOID:0111446
Synonyms: CLN14; CLN14 disease; Epilepsy, Progressive Myoclonic, 3, with or without Intracellular Inclusions; EPM3; KCTD7-RELATED CONDITION; neuronal ceroid lipofuscinosis 14
Parent terms: is a autosomal recessive disease; is a progressive myoclonus epilepsy
Evidence codes: IAGP association of genotype and phenotype; IEA electronic annotation

Associated genes (2):
- GPATCH1 (G-patch domain containing 1): implicated via orthology, IEA based on WHI2 (Sce)
- KCTD7 (potassium channel tetramerization domain containing 7): implicated, IAGP
